Organism: Rattus norvegicus
Source: Gene Ontology annotations
Aspect: molecular function
Evidence codes: IBA biological aspect of ancestor; IEA electronic annotation; ISO sequence orthology; ISS sequence or structural similarity

Genes annotated directly (4):
- Alox12 (arachidonate 12-lipoxygenase, 12S type): enables, ISS; IBA; IEA; ISO
- Alox15b (arachidonate 15-lipoxygenase, type B): enables, ISO
- Alox12e (arachidonate 12-lipoxygenase, epidermal): enables, ISS; IBA; IEA
- Alox15 (arachidonate 15-lipoxygenase): enables, IEA; ISS; IBA; ISO

GO term: linoleate 13S-lipoxygenase activity
Catalysis of the reaction: linoleate + O2 = (9Z,11E)-(13S)-13-hydroperoxyoctadeca-9,11-dienoate.
Identifier: GO:0016165
Parent terms: is a oxidoreductase activity, acting on single donors with incorporation of molecular oxygen, incorporation of two atoms of oxygen
